Organism: Homo sapiens
Source: Rat Genome Database disease ontology annotations
Evidence codes: IAGP association of genotype and phenotype

Genes annotated directly (61):
- ABCC9 (ATP binding cassette subfamily C member 9): IAGP from ClinVar PMID:22608503
- ABL1 (ABL proto-oncogene 1, non-receptor tyrosine kinase): IAGP from ClinVar PMID:25741868
- ACTL6A (actin like 6A): IAGP from ClinVar PMID:25741868
- ALDH18A1 (aldehyde dehydrogenase 18 family member A1): IAGP from ClinVar PMID:25077174
- ALG1 (ALG1 chitobiosyldiphosphodolichol beta-mannosyltransferase): IAGP from ClinVar PMID:17576681; IAGP from ClinVar PMID:25741868
- ANKLE2 (ankyrin repeat and LEM domain containing 2): IAGP from ClinVar PMID:25259927
- ARID1B (AT-rich interaction domain 1B): IAGP from ClinVar PMID:25674384
- ASPM (assembly factor for spindle microtubules): IAGP from ClinVar PMID:25741868
- ASXL1 (ASXL transcriptional regulator 1): IAGP from ClinVar PMID:25741868
- BRF1 (BRF1 general transcription factor IIIB subunit): IAGP from ClinVar PMID:25741868
- CASK (calcium/calmodulin dependent serine protein kinase): IAGP from ClinVar PMID:25741868
- CC2D2A (coiled-coil and C2 domain containing 2A): IAGP from ClinVar PMID:16199547
- CIT (citron rho-interacting serine/threonine kinase): IAGP from ClinVar PMID:25741868 | susceptibility, IAGP PMID:27503289; IAGP PMID:27519304
- COASY (Coenzyme A synthase): IAGP from ClinVar PMID:17576681
- COL4A1 (collagen type IV alpha 1 chain): IAGP from ClinVar PMID:17078022
- CPAP (centrosome assembly and centriole elongation protein): IAGP from ClinVar PMID:15793586
- CREBBP (CREB binding lysine acetyltransferase): IAGP from ClinVar PMID:25741868
- CTNNB1 (catenin beta 1): IAGP from ClinVar PMID:25741868
- DARS1 (aspartyl-tRNA synthetase 1): IAGP from ClinVar PMID:25527264
- DHCR7 (7-dehydrocholesterol reductase): IAGP from ClinVar PMID:25741868
- DNAH2 (dynein axonemal heavy chain 2): IAGP from ClinVar PMID:25741868
- DYNC2I1 (dynein 2 intermediate chain 1): IAGP from ClinVar PMID:25741868
- EP300 (EP300 lysine acetyltransferase): IAGP from ClinVar PMID:25741868
- FLNB (filamin B): IAGP from ClinVar PMID:16752402
- FOXG1 (forkhead box G1): IAGP from ClinVar PMID:25741868
- GNB2 (G protein subunit beta 2): IAGP from ClinVar PMID:25741868
- IGF2BP3 (insulin like growth factor 2 mRNA binding protein 3): IAGP from ClinVar PMID:25741868
- INO80 (INO80 complex ATPase subunit): IAGP from ClinVar PMID:25558065
- KIF11 (kinesin family member 11): IAGP from ClinVar PMID:25741868
- LIG3 (DNA ligase 3): IAGP from ClinVar PMID:25741868
- LMNB1 (lamin B1): IAGP from ClinVar PMID:25741868
- MT-TL1 (mitochondrially encoded tRNA leucine 1 (UUA/G)): IAGP from ClinVar PMID:10799437
- NEXMIF (neurite extension and migration factor): IAGP from ClinVar PMID:25741868
- PCLO (piccolo presynaptic cytomatrix protein): IAGP from ClinVar; IAGP from ClinVar PMID:25741868
- PDHA1 (pyruvate dehydrogenase E1 subunit alpha 1): IAGP from ClinVar PMID:23021068
- PHGDH (phosphoglycerate dehydrogenase): IAGP from ClinVar PMID:14645240
- PNKP (polynucleotide kinase 3'-phosphatase): IAGP from ClinVar PMID:20118933
- POMT1 (protein O-mannosyltransferase 1): IAGP from ClinVar PMID:17878207
- PPP5C (protein phosphatase 5 catalytic subunit): IAGP from ClinVar PMID:35361529
- PTPN11 (protein tyrosine phosphatase non-receptor type 11): IAGP from ClinVar PMID:11704759
- PUS7 (pseudouridine synthase 7): IAGP from ClinVar PMID:25741868
- PYCR2 (pyrroline-5-carboxylate reductase 2): IAGP from ClinVar PMID:25741868
- QARS1 (glutaminyl-tRNA synthetase 1): IAGP from ClinVar PMID:25741868
- RAB11A (RAB11A, member RAS oncogene family): IAGP from ClinVar PMID:25741868
- RNF13 (ring finger protein 13): IAGP from ClinVar PMID:25741868
- RNU4-2 (RNA, U4 small nuclear 2): IAGP from ClinVar PMID:25741868
- RTTN (rotatin): IAGP from ClinVar PMID:25741868; IAGP from ClinVar PMID:26608784
- SH3BP4 (SH3 domain binding protein 4): IAGP from ClinVar PMID:25741868
- SLC26A2 (solute carrier family 26 member 2): IAGP from ClinVar PMID:10465113
- SMARCAL1 (SNF2 related chromatin remodeling annealing helicase 1): IAGP from ClinVar PMID:11799392
- SON (SON DNA and RNA binding protein): IAGP from ClinVar PMID:25741868
- TNRC6B (trinucleotide repeat containing adaptor 6B): IAGP from ClinVar PMID:25741868
- TONSL (tonsoku like, DNA repair protein): IAGP from ClinVar PMID:25741868
- TP63 (tumor protein p63): IAGP from ClinVar PMID:25741868
- TRAPPC9 (trafficking protein particle complex subunit 9): IAGP from ClinVar PMID:2000476
- TUBA1A (tubulin alpha 1a): IAGP from ClinVar PMID:25741868
- TUBB2B (tubulin beta 2B class IIb): IAGP from ClinVar PMID:22591407
- UNC80 (unc-80 subunit of NALCN channel complex): IAGP from ClinVar PMID:28492532
- WDFY3 (WD repeat and FYVE domain containing 3): IAGP from ClinVar PMID:25741868
- ZC4H2 (zinc finger C4H2-type containing): IAGP from ClinVar PMID:25741868
- ZNF335 (zinc finger protein 335): IAGP from ClinVar; IAGP from ClinVar PMID:25741868

Genes annotated directly: IAGP from ClinVar (5):
MCPH1 PHC1 PRPS1 VPS13B ZIC1

Further genes annotated to more specific terms (25):
BUB1, CDK4, CDK5RAP2, CDK6, CENPE, CEP135, CEP152, COPB2, KIF14, KNL1, LMNB2, LOC126807101, MFSD2A, MFSD8, NCAPD2, NCAPD3, NCAPH, NUP37, PDCD6IP, RRP7A, SASS6, STIL, TAF13, TRAPPC14, WDR62

Disease: primary microcephaly
A microcephaly characterized by microcephaly present at birth, where the brain is small but has normal architecture, and nonprogressive mental retardation.
Identifier: DOID:0070297
Parent terms: is a microcephaly
Child terms with annotated genes: autosomal dominant primary microcephaly (4); autosomal recessive primary microcephaly (30)
